Factor: LMNB1 (lamin B1) (part 3 of 5)
Species: Homo sapiens
Database: GTRD 20.06
Method: at least one ChIP-seq meta-cluster of the factor in the promoter, -1000 to +100 bp from the transcription start site

Bound genes, continued:
RPL7P11 ENSG00000271047 SLC44A3 ENSG00000261965 NDUFC2 MIR4256 TMEM154 ZFP91 ADGRL3 TFAP2A ENSG00000227088 ADAMTS3 ZNF799 PAPOLA ENSG00000220412 ENSG00000240914 RNU4-83P ENSG00000231392 SCN2A ENSG00000273112 ENSG00000223398 TRRAP SYNGAP1 AP003400.1 ENSG00000253195
RN7SL608P CREM ENSG00000254465 ENSG00000279069 AC073651.1 KIAA1143P2 ENSG00000280329 VPS51P19 LOC124900540 IGHVII-33-1 ENSG00000111850 PRELID2 PSMD12 ENSG00000185641 ENSG00000258256 MT-ND2 LINC01884 AC107926.1 MYCL-AS1 WWC2 SCYL2 LINC01471 ENSG00000270766 DOCK9 ENSG00000203804
ENSG00000217331 LOC105375861 RGS3 ENSG00000227123 ENSG00000279432 RPL9P6 PDE2A RNA5SP396 STK36 S100PBP AC009487.1 MRPL19 ANKRD18FP IYD HLA-DPB1 PDGFC RAB12 LOC105371129 FAM111A-DT SHMT2 TMBIM1 ENSG00000213160 TAS2R43 HERC5 ENSG00000224727
RNY3P15 AC117430.1 FMNL2 MIR4290 ENSG00000238254 HTR5A TLR10 MSL2 ENSG00000266251 LOC105375844 AC008764.2 AL121985.1 TP53BP2 ENSG00000234871 OR2L8 PLA2G4E MIR217 L3MBTL3 AC006017.1 ENSG00000275945 ZFP28-DT RTRAF TSACC RNU6-471P ENSG00000279273
DKC1 PLCG1 CC2D2A AL096677.2 LINC02941 RPL9 SLC38A9 CREB5 SPATS2 ENSG00000237861 CD93 PHF19 ENSG00000259815 RNU6-1044P ENSG00000283263 CUL4B ENSG00000227779 AP001972.1 OR10K1 ENSG00000255409 RNU6-953P MIR3976HG MAP2K5 FLVCR1 OR4B1
CATSPER2P2 BX890604.1 ENSG00000272374 LOC104613533 MPI ARGLU1 SIN3A TRBV5-1 AVL9 ENSG00000279684 GLCCI1 ENSG00000249238 DAW1 TIAL1 GGNBP2 RNU7-102P Z95624.1 LINC02235 LDLRAD4-AS1 ENSG00000258828 COQ9 TUBA3GP FBLN2 ENSG00000224604 CYP4F12
ENSG00000256725 EMG1 LOC100130714 SEMA4C ELAC2 PEX5L ENSG00000240002 AC112220.2 COG2 LOC124902847 METTL1 LOC100421126 SNRPD3 RPL7AP64 LRRC59 AC090948.3 TRPS1 CPE IGLVI-63 ENSG00000255967 ENSG00000234770 DNAH3 AGGF1P7 PIP5K1A ENSG00000251440
AL359378.1 RFWD3 ZNF224 AP000282.1 TRBJ1-3 STEAP2 RNU7-66P MYH10 ENSG00000279859 GPA33 PTPRN ENSG00000255236 NMNAT3 TRBV24-1 ENSG00000136315 MIR3921 RPS17P1 ENSG00000267145 CYFIP2 EEA1 AC090398.1 LOC124900313 ZNF160 GTSF1 ENSG00000224467
GORAB-AS1 DAPK3 SELENOM LINC00513 RAB5C RALGAPA2 DGUOK-AS1 ENSG00000232815 CMAHP RPS27P1 SLC34A1 RNU6-257P ENSG00000234758 SCAMP3 ATIC DUT ENSG00000223575 GALNT3 ZNF475 AC011595.2 NSD3 OR7A11P ENSG00000259244 PDP1 CALM1
ENSG00000226074 FGF14-IT1 ENSG00000269505 ENSG00000260522 ENSG00000250666 AL136295.6 ENSG00000275997 NREP ENSG00000219565 CPSF7 TTLL7 AP4M1 USP28 AC009505.1 ATP6V0A4 ENSG00000250966 SERPINB13 SCFD1 RINT1 SYNE1 AHSP AKAP14 QKI WBP2NL ENSG00000274225
APP ENSG00000226199 RBM12B RBPJ AC092966.1 AP000350.5 ENSG00000235619 ENSG00000232135 RAPGEF6 ENSG00000280852 PPID LOC102723413 MYL12A OR4D5 GPCPD1 AC145285.3 SLC35E3 AC008750.4 LCE1F ENSG00000216781 HACD3 RNU6-898P ENSG00000255059 NABP2 ENSG00000233672
ATPAF1 PTCD2 E2F3-IT1 RNU6-685P ENSG00000227623 LHFPL3-AS1 AC103879.1 KCTD3 ENSG00000270591 MARK2P4 AP001464.1 AL117350.1 NCAPD3 ENSG00000268790 ENSG00000197991 CC2D2B AC018358.1 PTPRE HERPUD2-AS1 ENSG00000249761 AL122125.1 ENSG00000279960 MIR2113HG LRRC77P MGST3
C7orf78 ECPAS VPS35L GRM7-AS1 LINC02735 AC117945.1 RPSAP55 AC002456.1 OR51F3P RNU6-341P RALGAPA1P1 MAP3K3 TGM1 ENSG00000228966 DTNA RNU6-1143P MAST4 THAP2 PHLPP1 DHX36 RPL34P17 CPVL FATE1 DUXAP1 VEZTP1
PKNOX2 AC098614.1 CEP57 RN7SL97P ENSG00000279992 AL132796.2 GLUL ENSG00000274328 PSMA4 AC073367.1 ENSG00000271072 AC003087.1 LINC02025 ENSG00000254097 AC011374.2 NCAN ENSG00000254924 RNU6-420P RAB40B ENSG00000278181 ENSG00000282922 TSC22D1 CNOT2 RNU7-151P RNF214
MRPL57P7 ERAP1 RPL37P19 AMPD2 ENSG00000232238 GOT2 GABRE LOC105369167 ENSG00000181355 PDE7B-AS1 ENSG00000226595 ENSG00000240755 ZFP1 ENSG00000267305 AF067845.1 GSN RNPEP CCNL1 LRRC78P SGSM2 CCDC38 RPS2P15 AL627171.1 DPY19L1 ADGRF5P1
AC009145.2 AC044840.1 LOC124900488 TRBV5-4 RPL5P5 ENSG00000231264 ENSG00000250432 ENSG00000225170 ENSG00000196301 ENSG00000178654 SLC44A1 RNA5SP444 ENSG00000273541 RAB3GAP2 ANKS6 LOC124904721 AC073486.1 ALAS2 ATP6V0C ENSG00000257060 RNU6-750P FAH ENSG00000225742 ENSG00000260766 ABHD2
SORCS3 SNX25 RNU6-1215P PTCD3 ENSG00000231888 TMEM181 ATXN2 ENSG00000227722 CENPO UBQLN4 PEX5 TENT4A PRKCQ MRAP SLC24A1 OR2AT2P AL606970.1 ENSG00000226455 PHACTR3 ENSG00000233447 MON2 SLC4A1AP EXOG ENSG00000202360 ANKZF1
ENSG00000279602 WFDC11 AC095057.3 ENSG00000238045 GRIA2 AL358115.1 MIR4672 SUSD3 HNRNPA3 MIR3689D2 LOC101927845 ENSG00000270204 ITGB1BP1 TAF5L TRIM23 UPRT TOMM20P2 AC105180.1 KIF3B BTD ENSG00000172148 RPL7P22 RNU6-146P AC109439.2 RPS3AP19
IGSF23 AC026785.3 KRT19P3 ENSG00000228665 ATP2C2 ENSG00000139323 REPS1 CUEDC2 CAPS2 ENSG00000279739 ENSG00000279275 AL137802.2 PGBD1 HNRNPH1 EEF1A1P23 ENSG00000261782 H3P17 GAPT PAPOLG QRSL1 ZC3H8 SCN11A LRRC8A LHFPL1 AC023078.1
AC096536.2 PTGR1 ENSG00000282865 ENSG00000233211 RNA5SP176 ENSG00000231525 LPXN CLCA3P CMKLR2 SPATA8-AS1 ZNF827 ENSG00000215353 MED23 AC026523.1 RPS6P9 OR8B12 SALL4 RNA5SP320 ENSG00000276685 DEFB110 LINC01639 RNU6-376P RPS2P35 ENSG00000249881 TLN2
OR52K1 AL391261.2 LOC100288001 HMGB1P31 ATP6AP2 ENSG00000226767 SCGB2B2 ENSG00000242068 RNU6-31P STARD13-AS ENSG00000234228 SLC2A9 AL139824.1 ENSG00000279674 TMEM132B MTCYBP10 ENSG00000199719 UBE3C ENSG00000274637 SIGLEC16 LOC158434 MYO19 ENSG00000233038 ENSG00000268357 TSSC2
LARGE1 RPSA RPL21P48 PDS5A ARHGAP15 NSG1 ENSG00000239227 LOC105379196 OR2F1 PGK1 AL445685.1 TRDD3 AC010422.4 AP004550.1 RPS4XP11 ATP11B RNY3P12 ENSG00000251301 ENSG00000237876 PRMT6 MIR138-2 UGT1A7 AC108449.1 REP15 MFAP5
METTL5P4 ENSG00000270822 ENSG00000176343 LIN54 IFNA1 CLNS1A TRIP12 ULBP1 RN7SL308P PSG4 SALL4P1 AC009318.4 MEMO1 LOC124900305 SVIL C18orf54 SH3RF1 LOC100288510 LRRIQ3 AC084824.5 OPHN1 ENSG00000279082 DHFR2 LOC100420966 LINC01495
KLKB1 ZNF611 LINC01282 LOC124906382 CLK1 PRR20G OR5H2 ENSG00000274471 RPP38 ENSG00000217408 ENSG00000176043 ENSG00000271057 AL392086.1 PSAP AC010745.2 PCK2 OR52M2P MIR99AHG RSL1D1 LOC124900409 UBA5 H3-3B PDZPH1P RPS20P25 ENSG00000228909
ENSG00000220343 AL450267.1 COX7BP4 MIR1251 CPM ENSG00000253481 CCDC200 MRPS30-DT AP2B1P1 C5AR1 SNORD12B HK3 PDE4DIPP6 PLEKHO1 AC090425.3 DPH7 ENSG00000215482 TBXAS1 WARS1 LCE4A EHHADH FKBP7 PINK1 SEC23B RNU6-755P
IGF2R P2RY10 NPHP4 ENSG00000213036 ENSG00000280117 LINC00658 ENSG00000235282 ENSG00000226658 GPATCH2 ENSG00000234337 LCE6A ENSG00000248564 TUBAP4 EWSR1P1 CEPT1 SNORA3B LRRC37A6P ENSG00000237963 RNU6-640P ENSG00000213016 NSUN7 AC005899.5 CANX PGM1 AC099677.4
OR6K1P CFAP43 LOC100420424 FGL1 SERPINA1 IFNA14 BRD7 CEMIP ENSG00000237025 H2AC11 AC011524.1 CDC27 MIR4285 PLEKHH1 LOC101927908 RN7SKP92 ZFP90 ENSG00000237897 LMNB1 LOC105372209 ZIM2 GBA1 EXD1 SNRPD1 ODAD2
ATP5MG ZNF664 AC090049.1 TCEANC2 PCNP ENSG00000227436 ADD3 RNASE9 IGHD3-9 SMARCAL1 ENSG00000188985 ZNF320 LDLRAD3 CABYR HOXC5 FCRL2 ENSG00000259425 LRRFIP2P1 RPL36P1 EIF1AXP2 NFATC3 DPPA5P2 SLC26A9 KRT18P27 ENSG00000249416
ENSG00000224039 PPFIA2-AS1 ENSG00000253698 RHEX MIPOL1 TOGARAM1 AL031275.1 BNIP3P39 AC104066.3 RBL2 LOC124900637 GREB1L-DT LOC285097 LOC100289037 ENSG00000225711 ENSG00000232897 ME2 ENSG00000173867 SRGAP3 PAK1 ENSG00000240427 WNT5B CEP55 NOCT GCNT3
TAF1 RN7SL563P ENSG00000245112 FAM193B DCT DGCR8 LARP1 AC026367.3 ATF7IP2 TRIM51JP ENSG00000218809 LINC01376 ENSG00000257896 ENSG00000224448 MARCOL LCOR LINC01648 AFF3 ENSG00000251135 AC068397.1 ENSG00000230056 ENSG00000254336 ENSG00000223546 LINC01192 CAAP1
NCKAP1L PDLIM7 HTATSF1 AL591686.1 NIFKP4 MT-TS2 MIR138-1 TRIM37 RNU6-1180P GCM1 IPO8 BAZ1A CREB3 ENSG00000213205 LINC00870 RPS12P9 VAT1 RNF111 GAL3ST3 OBI1 TSHZ1 LOC100130748 ENSG00000225099 PDZD2 TAX1BP1
ENSG00000213667 POTEH SHPRH EPG5 DUX4L35 AL020997.2 TFAM ENSG00000214428 RNA5SP129 APOBEC3G CNN3 NEO1 ATP2A2 ENSG00000235303 ABCB1 MT-ATP6 SPATA45 CD2BP2 AC009276.1 AADAT RPS2P48 ENSG00000233665 RALGAPA1 HEXB TMPRSS11A
CCDC121 FMO9P NF2 RNU4ATAC5P VSIG2 INTU ENSG00000182230 FAF2 STIL ENSG00000261730 IFT43 SCAF4 TMEM176B ENSG00000231095 ENSG00000201066 ENSG00000279707 LOC124900284 ENSG00000234894 ENSG00000180071 ADGRF1 ENSG00000225507 RNY4P13 MIR4662B COL12A1 BRPF3
HMGN1P9 ZNF692 CDH24 PIK3CG DIP2A EMG1-1 ENSG00000264373 ENSG00000226461 PSMF1 ADAR MIR4753 RBM41 WRAP53 WDFY3-AS1 PA2G4 ENSG00000229365 ENSG00000224566 EHBP1-AS1 PRPS1L1 KRTCAP3 LINC00323 LOC107985453 MEAK7 CA10 SMARCD3
GSTZ1 IDH3A SLC17A8 RGS6 RPS6KA2 LOC100421910 SNORA79B BCO2 RAB3GAP1 ITIH1 USP45 CCDC141 LINC02739 RPTOR PPAT ENSG00000249965 SATB1 RNF14P4 ENSG00000233747 LOC124902439 AC008632.1 CHRM2 AGAP3 NR2C1 ENSG00000275130
PDZK1IP1 ANKRD13C MYCBP2-AS1 ZNF680 OTULINL MAPK10 LINC01264 BTRC LOC100129527 ADGRG3 AC024610.2 RN7SKP46 AL023693.1 RALBP1P1 AC010654.1 C2orf42 ENSG00000254120 ENSG00000253013 LINC00639 GTF2F2 VPS8 RN7SKP169 AC009262.1 TSN OTULIN
RPPH1 ENSG00000243659 BCAR3 LOC124900188 KIAA1217 ZNF260 MIR548AV CRHBP SYPL1 TBC1D5 SNAP23 NMRK1 RFX2-AS1 ENSG00000278897 LINC02244 ENSG00000225665 KPNA6 ACSM4 ALDH3A2 MELK GRID1-AS1 HIBADH ENSG00000258648 SIRLNT LOC102724710
MIR30D TMED5 RPS18P6 TENM3 ENSG00000276412 FREM3 FANCD2 ENSG00000229254 ENSG00000258159 IPO5 AC138331.1 RNU6-854P SNORD115-10 SNX5 CBLL2 GALNT12 KANSL1 ENSG00000280473 CAPN8 MAML1 SRRM4 ENSG00000263405 TGM2 CCDC162P ENSG00000237663
ENSG00000259228 RAF1P1 ZKSCAN4 ENSG00000278944 ENSG00000213522 GTF3C4 NIF3L1 ENSG00000244493 MIR1278 RCN2 RPL29P34 GSTCD CRIPTO OR7E103P ZNF443 KIF1A KANSL1-AS1 EFEMP2 NDUFA6-DT KCNMA1-AS1 MAP1LC3B TAF4 RN7SL863P MRPS18C NOSIP
AL157931.2 AC015674.1 MIR4458HG MIR187 RPS10P20 MAP3K13 ENSG00000268336 LINC02734 ENSG00000253630 ENSG00000229744 VXN LRRK1 AL162734.1 RN7SKP6 COLEC12 ENSG00000258692 ENSG00000226366 ENSG00000237004 DOCK4-AS1 ENSG00000224806 INA AP003170.4 NCKAP1 CHGA DCAF16
CDKL3 ENSG00000239944 RNU1-63P ENSG00000244076 COA5 STK24 DARS1-AS1 SEPTIN2 ECSCR ENSG00000242531 LINC02828 LINC02401 LINC02728 ENSG00000270257 ENSG00000253912 LOC100129344 ACTL6A ZFP2 CYRIB VHRT ENSG00000256356 RBFOX3 AC064836.2 COBLP1 NNAT
ENSG00000280135 ENSG00000253377 NLRP10 MT-TH RN7SL868P KIF3AP1 ALG9 TSHZ2 RPL24P2 ENSG00000213117 LNX1-AS1 AC074029.3 IGLV1-44 BMERB1 WDCP RBM47-AS1 HSD17B7 RALGPS2 MIR551B EEF1A1P45 KPNA4 ENSG00000236437 AC009269.5 AL109811.4 CDC42SE2
VN1R13P RNU6-1124P HERC4 ENSG00000232118 MTHFD2P1 FBXW8 GABPB1 ENSG00000279202 IFITM3 CENPT FIP1L1 HMGCL LOC124906892 LOC107986448 ENSG00000249924 MIR4527 AP001978.1 ENSG00000233524 MAGI2 AL359745.1 ENSG00000271190 CEP43 GKN2 PGK2 NOVA1-DT
RPL27P2 C12orf56 HEATR1 AL158147.1 FBXO15 RN7SL488P APELA ENSG00000250984 GDAP1 AF279873.3 TXNDC17 LOC105370061 EPHB1 ENSG00000280147 GNA12 MASCRNA SMIM14 ENSG00000259033 LOC124900493 ENSG00000219280 MTND4P16 LYPD6B DIRAS2 ZFP42 TCP1
PGS1 GDPD1 CCL16 MTMR9 SNORD42B RMST LOC105377329 AC117386.2 SCN3B RNA5SP456 TRBV11-1 AL133247.1 PAIP1 SLC30A5 ENSG00000260643 CFAP95-DT AL162253.1 ANKRD42 PRMT5-DT AP3B1 AC117383.1 GLT8D1 TMEM87A ENSG00000270166 HEATR9
SMNDC1 PRMT2IP DNAJC10 CHID1 HVCN1 PRAMEF17 AC015849.2 STAG1 ENSG00000259481 FHIP2B TARS1 ENSG00000278975 EIF4G2 NPIPB14P NDUFB4P10 ENSG00000250411 RPS15AP18 VTRNA1-1 EID2B SNORD73B AC025580.3 ENSG00000266184 OTUD6A FHIT CASD1
UQCRC2P1 ASMER1 RN7SL494P ZBTB34 RPSAP45 RPL7P13 C2orf69 TAAR2 LOC124900339 XRCC6P3 ENSG00000219553 RGMA CAMTA1 RN7SL457P OCSTAMP PDCD6IP RNA5SP62 TRBV7-3 STON1 ARL2BPP6 ENSG00000249846 LOC100419654 ZDHHC6 RPL31P29 USP54
FCRL4 ENSG00000255033 ENSG00000254489 AC005906.2 RNU6-673P TADA2A RPL19P21 KRTAP22-1 RNA5SP119 GSDME RIF1 MRPL3 RRM2B SNORD11 INHBA CLASP1 ENSG00000240265 SOS2 ARHGEF7 ENSG00000229694 ZC4H2 ADAMTS17 VRK3 AC068790.3 MIR4484
AL355990.2 ENSG00000233235 PHACTR2 ENSG00000258863 ENSG00000235786 HSCB RAB5A ENSG00000230571 KLK3 PPP2CB CRIPT S100A11P9 THOC7 BTBD6 LINC02506 RNU6-1015P DHRS2 ENSG00000260687 SUPT4H1 MIR4456 RNU4-34P C2CD3 ENSG00000280376 ENSG00000247324 UBP1
ENSG00000255515 OSTM1 AC112503.2 MRPS16P3 SPTLC2 ZNF609 GSAP ENSG00000232174 ENSG00000265408 OR7E108P RNU6-1244P AC005520.3 ENSG00000231625 PCDHA7 NSRP1P1 THOC1 CYP27C1 RN7SL310P ZNF775 GLO1 ENSG00000236343 ENSG00000237945 RPL11 FGFR2 STMND1
ENSG00000257512 PRDM1 MOB3B AC005021.1 ENSG00000253858 ENSG00000257635 PAWR TEP1 MIR4325 LMBR1 ENSG00000239253 LNX1-AS2 ENSG00000251254 ANKRD62 NUP58 ENSG00000260318 SEC23A PCCB AL136099.1 ALG13 AC008413.2 PCCA STRADA RN7SKP99 LAPTM4A
ENSG00000233708 ENSG00000229097 RMND5B LOC124900208 NDUFS7 TMEM35A PHYHD1 FAM110A ENSG00000246448 CLVS2 FRMPD1 ZNF682 DENND5A RPS20 PDLIM1P2 TMPRSS4 RPSAP36 FMC1-LUC7L2 YPEL5 SUPT3H CCDC25 HPS5 MCTP2 ENSG00000224556 ENSG00000256790
MIR4312 ENSG00000258690 LAIR1 PELI3 SYNGR4 MRPS17P1 MAD2L1 MAP3K2 EML1 DOCK4 RN7SL644P RN7SL538P SNORD115-29 ENSG00000239614 COX16 ENSG00000251548 FGF2 BCKDK OR3A3 PGAM1P6 ENSG00000177738 RNU4ATAC10P PRRG3 ARMH3 ZSWIM4
RFC5 ELN AC018558.2 PROM1 MIR6512 NSL1 AJAP1 ZC3H14 WDR5B RNU6-731P PLBD1 VWA5A AC015813.1 ABHD3 RNU6-63P MTND4P15 BMPR2 PLD2 RNU6-707P RAB32 CCNYL1 ENSG00000249955 AP001360.1 HSD17B6 AC026979.1
LOC107986237 ENSG00000214657 RNA5SP409 ENSG00000239544 KCNT1 METTL21AP1 TMEM209 CTR9 TRIML2 XIRP1 TPRXL UGT2A3P7 LARP1B DCUN1D4 ENSG00000279824 OAS3 SHC4 HIP1R PHF20 TMEM117 ENSG00000228215 IGF2 LOC101928446 UBR7 AC026124.1
ENSG00000226355 CYP11A1 ENSG00000230118 ENSG00000226822 ENSG00000219622 snoZ196 POU2AF3 IL12RB2 ENSG00000234680 RNU6-237P AC007527.1 ENSG00000236876 CLASRP ENSG00000245694 TRIM28 ENSG00000238250 DNAJA2-DT LYRM4-AS1 EGLN1 LINC00463 FAIM2 RPL7AP39 CDH23 ENSG00000232912 CENPPP1
ENSG00000270330 DNAJC7 GARS1 AC011396.1 CFAP107 TAS2R18P MIR205HG MTERF4 AL022396.1 SLC16A1 FOS ECHDC3 SINHCAFP3 ATP6V0D2 MAPK9 RN7SKP62 AL359636.2 AL137856.1 THY1 WDR47 MYO5A KBTBD11-OT1 ENSG00000229247 PGLYRP3 ENSG00000228882
RNU7-10P ENSG00000230212 ENSG00000224357 NAA30 ENSG00000262140 APBB1IP ENSG00000232320 ENSG00000237810 ENSG00000228704 DIABLO ENSG00000250929 FTLP18 DNAH7 FBXO11 GGCT AC009988.1 LINC02325 FAR2P1 AL353681.1 RIDAP2 PXDNL MED13L ZGPAT GFOD3P ENSG00000253869
AP001117.1 CCPG1 SPIRE2 NIPAL1 NSD2 PMAIP1 MBD5 NOL11 ENSG00000265883 MKLN1 AC025171.5 CCP110 MIR4477A ENSG00000260990 ENSG00000239405 ITPR1 CRTAP ANKRA2 CHTF8 PTAFR TTC39A-AS1 ZNF317P1 ENSG00000260865 C9 RPL23AP27
PHF12 ENSG00000224484 ATP5F1BP1 LOC100131425 KXD1 CFL1 RPL23AP11 ENSG00000278205 ENSG00000226363 ENSG00000279146 ENSG00000283467 MIR139 DNAJC25 SPINT1 PHC3 ECT2 LOC124900890 KREMEN1 ENSG00000222024 FAM107B ENSG00000237021 DEFA7P DNAI4 PTPN23-DT LRRC17
VGLL3 COL4A1 ENSG00000268870 RPS10P4 RN7SL383P ADARB2-AS1 CUX2 SNORD92 SPRTN WDFY3 ZDHHC22 NDRG1 LINC01362 PKD1L1-AS1 ATF7 KMT2A ENSG00000218676 ENSG00000213574 SPPL3 RNF32-DT SRI-AS1 SGK1 LOC105374971 RNA5SP125 GZF1
DHX32 RPL5P31 RNA5SP55 ASPM CMYA5 ENSG00000255704 RNU7-53P ANKRD62P1 AC107973.1 ENSG00000255163 TMEM18 TP53BP1 PCDHGA2 AC103876.1 AKR1A1 PDCL3 ENSG00000260265 RAD51AP1 KIF13A ENSG00000277466 APRG1 ZNF24 ENSG00000279347 C5orf63 RALGPS1
TEKT4P3 KIF21A RN7SL292P PXYLP1 TSPAN2 ADAM20P3 CYP2C23P TMUB2 AC017076.1 ENSG00000251250 COA6 RPL7AP74 ACIN1 PSME2 ARL8B PNN F5 CRYBB3 LOC100287014 ZFAND1 AP001172.1 ENSG00000254984 ENSG00000271418 ENSG00000231011 ENSG00000227179
SLC41A2 NDUFC2-KCTD14 RNA5SP489 ENSG00000266304 KRT18P53 AL162400.1 ENSG00000217241 HMGB1P36 RPL31P13 SPOCD1 VPS26C AL023584.1 RN7SL210P TMEM182 ENSG00000250293 ENSG00000238231 ENSG00000233928 UCN3 C2CD5 MAT2B IRF2 LOC124905171 AL592078.1 ENSG00000254853 AL731563.2
ENSG00000213653 C11orf58 CBR1 WDR55 AKTIP LITAF AC125611.3 CLUL1 AC087481.3 MIR597 ZNF608 CCL4L2 RNVU1-19 CTBP2 FBN1 CD300C ASTN2 HP1BP3 PDK1P2 RN7SL442P PTPRT-AS1 CAPRIN1 BRME1 ENSG00000259742 ENSG00000225531
AC245100.1 NMTRQ-TTG12-1 MIR4457 RNU7-81P ENSG00000279377 RN7SL736P DNAJC6 RN7SKP261 CDH26 LINC01951 ADAM22 AC026474.1 ENSG00000278894 ENSG00000249551 ENSG00000258769 ZNF397 ENSG00000229661 WBP11P1 NFATC2 MTCO1P23 OR6V1 ST3GAL3 ZRANB2-DT GK3 C2CD2
ENSG00000224815 SYNPO2 LRFN5 KLHDC2 LDB2 AFDN RGS18 ENSG00000235424 SNORD109B SNORD115-14 ENSG00000228663 ENSG00000237382 RNU2-66P ASRGL1 ENSG00000273806 MNS1 AC024270.2 NCAPGP2 ENSG00000229046 COG6 LOC100132172 CDKN2B-AS1 ENSG00000231066 TNS1 ENSG00000199883
CST12P CDK8P1 C1orf185 LETM2 MED28P5 MYCBP2 SLC13A4 UBE2FP3 F13A1 TMC1 GRIN2B CFAP300 ENSG00000239941 LINC01646 AL391834.1 IL9RP6 ENSG00000226055 CALM2 ZFP37 PPP2R1B MCTS1 AC078776.1 MAS1L MTRF1L SMAD4
PRMT9 EFCAB11 SMOX ENSG00000232422 AC007100.1 YTHDC2 AC087565.1 ENSG00000229468 ENSG00000265946 LMTK1 PPIAP90 AL445430.2 SPG11 STT3A ENSG00000263829 DCLRE1C LINC00229 LARS1 SMG6 RPS17P6 FBXO39 ENSG00000248716 ZNF849P CEP15 ENSG00000258406
RPS4XP7 NOD2 TET3 KIAA1328 ZNF506 ENSG00000253320 PAFAH1B1 SNX27 TTF2 CNOT3 ACE2 SCAND3 ARHGAP17 MUC15 HECTD4 ENSG00000188459 ENSG00000270712 GARIN2 TNFSF8 KDM3A DGAT2-DT ENSG00000270269 RN7SL508P AC096772.1 LCMT1
HSPD1P7 DHX15 AC005832.1 ENSG00000252409 HSFY1P1 ENSG00000279464 SCARNA21B SPATA31D2P RAB9BP1 RNU2-61P AL391645.1 DEPDC1 ENSG00000228624 LOC100288683 TMX4 LOC100422274 ENSG00000217067 ENSG00000258741 AFG2B ENSG00000214223 HBS1L ENSG00000215127 AC026367.2 ENSG00000278860 DUSP21
LOC100419447 AP000697.1 POLB ENSG00000225473 SPATA13 ENSG00000237027 LCN1P1 FASTK RN7SKP270 LOC124900421 PRRC1 TXNDC15 SLC38A10 NID2 ENSG00000231169 MCHR2-AS1 ARHGAP40 NPHP3 INTS7 EMC2 GJB6 USP34 LOC124900531 ENSG00000228816 NTAQ1
CRYZL2P-SEC16B OR5M6P PRCP SPICE1 RPS10P5 ENSG00000279089 ACVRL1 RAD1 ABAT LOC124904965 ENSG00000259773 ENSG00000243674 TCL1B LOC339666 ZNF704 ENSG00000232454 ENSG00000248803 AC115102.1 ZNF407 CCR8 ASPDH ROBO1 ENSG00000253244 MIR297 SNX1
PNPLA2 RNU6-1114P MTAPP2 PRRC2C BPIFA4P UBE2V1P16 ENSG00000258764 TCIM LINC02120 RN7SL535P AC073288.2 ZNF565 NUMA1 TUBB4BP6 SLCO4C1 LINC02550 DPY19L4P1 AC024884.2 CNOT8 ROCK1P1 THAP12P3 ENSG00000278883 AL137230.1 CBFA2T2 AP001025.1
IGSF3 ENSG00000241754 CFAP54 SHF ARFGAP1 LOC100420990 LOC100533643 PSME4 PATE1 FABP5P6 LINC01607 AC008753.2 RNU6-1258P ENSG00000224479 ZNF402P PID1 CLGN CD59 ENSG00000278991 ENSG00000259695 GLRB RNF7 LOC124901020 MIR924HG ENSG00000251584
H2BC12 ACTR3C AC125613.1 MIR499B TMEM68 ZNF273 RN7SL317P AC005180.1 IGHV3-69-1 LINC02868 SDE2 EDRF1-DT SUPT6H ARID2 ENSG00000233008 AC008991.1 WWC2-AS2 AGGF1P9 SPTBN4 RNU6-318P PCNX2 ENSG00000230450 ACTRT1 MED10 MAP2
SFTA2 G6PC3 GDPD2 ARFGEF3 RPS29P14 UEVLD FTMT ROBO3 MIR6739 ENSG00000181222 IL20 KMT2C AC022405.1 MGP MIR6504 KANSL1L AC015802.5 ENSG00000278413 ENSG00000258599 NCOA6 RNA5SP128 KATNAL2 TMEM132D-AS1 MYL6 AICDA
RNU6-210P LINC01541 ATP8A1 CDK10 RPS4XP6 ARHGEF38 AP002856.2 RPL17P13 NDUFB4P12 NGDN AC130651.1 C5orf47 NCF4-AS1 ENSG00000263684 ENSG00000204662 ENSG00000243792 GABPB2 AC106798.1 ENSG00000248517 AP002360.2 CNTD1 LOC124901612 WDR31 CDC42SE1 USP48
ENSG00000214890 RNA5SP333 RHOH SOCS2-AS1 MIR524 RIIAD1 STX16 ANKRD12 CIT ENSG00000259657 LOC101060164 PNLDC1 MIGA1 RLN1 GAPVD1 OOEP MTMR6 OXR1 MACF1 ENSG00000276884 UTRN AP000769.2 ENSG00000229338 RNU6-801P CYP46A1
RNU6ATAC4P MTHFD2 NIPA2P1 ENSG00000268823 THAP4 LAMP1 ABLIM3 ENSG00000260641 D21S2088E WASHC2FP LOC729998 NUCKS1P1 FPR2 REG3A ENSG00000214880 ENSG00000257951 PRKAG3 AP4E1 AK5 GREB1L RFK LYZL6 COX11 MIR6818 RABGEF1
C1QBP LOC101928532 HMGXB4 OR7E18P JMJD1C ENSG00000235746 MRPS21 MIR3126 NXPE4 CYTIP TTC17 RTBDN-AS1 INO80B-WBP1 ENSG00000253125 APBB2 ENSG00000264174 GPC6 SYT11 LOC100420707 NAA25 PSMG4 EIPR1 ENSG00000233915 ABLIM1 ENSG00000243925
RNU6-310P GNL3LP1 HAUS8P1 RNU6-1090P SCP2D1 AC079298.1 ENSG00000237987 ENSG00000254417 ANAPC7 KDM5C MORC3 AC018680.1 ENSG00000249112 TEX26 LOC124903770 DMBT1L1 TRAJ20 LINC02263 SLC67A1 SLC25A42 KCNK4 LINC02408 H3P15 TEX15 MYEF2
C1orf87 MARCO ENSG00000248275 ZNF536 MIR135A2 TULP3 OSBPL10-AS1 ENSG00000257915 NTSR1 AC009097.3 ENSG00000279392 TRAJ19 LINC02582 VIM-AS1 AC066613.1 SLC33A1 AKR1B1 ENSG00000232851 ADAMTSL3 PLCE1-AS2 ZC3H12C ZMIZ2 RELL2 ENSG00000240244 PTMA
ZNF430 HIF1A-AS3 INO80 MTRES1P2 LINC01108 ARHGAP10 SNORA17A KC6 RPL21P134 PRR22 ACBD5 EIF3F CPLANE1 LOC105372348 TRIM66 WFDC1 CDKN2AIP MIMS1 MDM2 WASHC5 AC007603.1 BPIFB4 MIR3681HG ENSG00000217786 PHB2
NPY2R ENSG00000229120 ENSG00000279384 ALKBH1 ENSG00000258445 ZNF322 RN7SKP256 POLR1HASP BTBD9 RSBN1L GPR143 ENSG00000251450 RIT2 MIR3142HG WDR59 FAM174B LINC01877 ENSG00000203616 UACA LRRC69 RNU6-440P SPACA7 SPG21 ENSG00000224820 DRC9
ENSG00000260668 GLIS3 TBC1D8 CAB39P1 PSMC2 AL596202.1 ENSG00000252045 KDM5A RRN3 LOC124904778 AC023830.2 AC017053.1 BCLAF3 CFAP161 AC025887.1 PDCD6IP-DT ZNF235 IGF1R PPP2R5C Z82243.1 AC084398.2 DOCK7 LINC02010 TUBGCP4 AP001412.1
ENSG00000228585 ENSG00000225803 ENSG00000270876 ENSG00000242683 MGARP PSME3IP1 DRC5 CCNDBP1 ENSG00000259521 CALD1 FCF1P5 MIR4290HG CEP295NL AC099398.1 ENSG00000255093 ENSG00000118976 ELMO2 BX284668.6 DCAF17 AL354726.1 RPL21P55 TMEM38A ENSG00000277826 RPS3AP30 ENSG00000259393
CHD8 AC004656.1 MIR4638 ADPGK-AS1 C4orf54 TNK2 LINC01962 AC074327.1 LINC00457 SPRR1B LINC00391 AC104393.1 ENSG00000213300 KPNB1 LOC112268176 CDAN1 RRP8 ENSG00000237603 TEX47 ENSG00000279641 ENSG00000230630 LSAMP LINC02554 SIRT3 SUDS3
COG5 ENSG00000260014 RTEL1P1 ENSG00000267209 ENSG00000251107 CHST10 LPCAT2 MIR329-1 ENSG00000228262 ABCC5-AS1 MFF-DT GFM2 CFAP97 RNA5SP227 ANKRD36C SIL1 NPS PRR29 FAM114A2 TMSB4XP4 PIGL CFAP47 ADPGK ENTPD1-AS1 CDNF
7SK REC114 ALKBH8 NRP2 SLC35A3 EMX2OS AL365181.1 TUT7 ITM2A TMEM131 RPLP0P5 FGF9 RPL10AP11 ENSG00000272800 AC023310.4 XKR9 IGKV1-13 LINGO4 RN7SL434P NFYB PYM1 PIEZO2 KRT18P29 SEL1L2 TMEM63C
LINC01514 RBM45 NEFM LOC105371574 BANP TOP1MT SRSF10 OR11M1P USP21P2 RASSF8-AS1 ENSG00000229814 XK TMEM260 ENSG00000215311 ENSG00000250522 LOC124902108 RPL36AP27 RBM6 MS4A4A MIR518B ENSG00000226046 LINC02957 RN7SKP231 AL445423.1 ENSG00000281227
CAB39 GOLGA2P11 AC099550.1 TSPAN5 CASC3 ENSG00000233551 MRLN POMGNT1 ENSG00000166104 OPALIN ENSG00000217783 PRCD SETD2 RD3L LINC02424 IL13 HNRNPUL2 NCR3LG1 ENSG00000219150 RSRP1 CNN2P10 DLG5 AC055717.1 TMPRSS3 RFPL3S
AC127002.2 USP22 AC127024.3 AC068205.1 ENSG00000272277 PWWP3A ENSG00000254673 LOC124900535 ENSG00000227540 REEP3 BCL2A1 RNU6-1279P AC022447.2 KAT2B PIP GALNT11 CCM2 ENSG00000230953 SCPEP1 ELOCP22 RPS5P5 PUM3 MTCO3P12 RNU1-17P AC025766.1
INPP5B ENSG00000237389 SYCE1 PSD3 ENSG00000243016 AP000864.1 TMEM168 BRD7P5 DPYSL2 SULF1 PNPT1 ENSG00000218574 MALT1 SAP18 ENSG00000196242 MTND4LP5 CISD2 PELI1 ACAN C8orf88 TFDP2 LOC124904669 JPH1 MIR378E GTF3C6P1
MYO1D WEE2-AS1 MUS81 SESTD1 RN7SL37P BTN1A1 TAF1A AC124301.1 ADAT1 RNA5SP248 ENSG00000214018 NFU1 TUFMP1 ENSG00000223799 XKR4-AS1 UNC80 SCTR-AS1 BAG2 RN7SKP175 OGDH CACNB4 AC008700.1 ENSG00000235964 ENSG00000259371 PCM1
CWC27 LIN28B CCDC188 LOC105374524 ENSG00000270811 RPL6 LOC124900177 ANXA2 ENSG00000234607 RNA5SP484 VWC2L ENSG00000279778 UBA2 HSD17B12 ENSG00000260702 ENSG00000231980 MUC17 CT55 KLHDC4 AC091151.1 AC025283.2 AC026414.1 MIR5094 AC104984.3 SLC13A3
ENSG00000257680 HNRNPUL1 AC016152.1 LINC01777 AC007922.3 UQCC6 RN7SL303P ADIPOR2 RNU7-38P FBXO6 ENSG00000255001 CYP11B2 ENSG00000250825 AL589935.1 LINC02826 RNF139 NACA TAGLN3 RAC1P9 CICP12 RPS29P22 CLCN5 ZNF48 SUPV3L1 AC009656.1
HHLA1 IVNS1ABP ENSG00000214788 PWP1 AC002558.2 ENSG00000229455 ZNF410 ENSG00000231654 TNN SNORD115-34 SOCS5P3 TMEM254 ENSG00000253755 ENSG00000218803 PAX9 RAP1B AFM MIR5093 RN7SL418P HEXIM2 SYT17 GAPDHS RPL9P26 AC087863.2 ENSG00000258120
FAM135B AC109454.2 PTP4A1P5 AK9 CELF2 ENSG00000223897 ENSG00000241162 RPL12P3 FCRL1 ENSG00000279046 MMS19 TTPA RBM22P4 ENSG00000229386 FPGS ENSG00000271576 FAM151B HPGD AC087894.2 ENSG00000260445 AC004053.1 ENSG00000279509 AL078581.2 RBMS3-AS2 AC006115.1
TM4SF4 AC091849.2 NT5DC4 RNU4-62P RN7SL254P ENSG00000229785 SYCP1 SNORD26 HUS1 ENSG00000231331 KRT18P46 AGPAT5 ENSG00000253567 ATP1B3 ENSG00000236176 AC104417.2 ENSG00000230612 GON4L ENSG00000225406 LPAR6 AC121320.1 ENSG00000259898 AC097347.1 LINC01206 ENSG00000217835
ENSG00000228817 ENSG00000265170 RNU2-49P SLPI INTS6-AS1 ENSG00000250619 PFDN1 GALNT14 AL157832.2 API5 AC090844.2 CENPCP1 CD300LD-AS1 WDR12 QDPR HNRNPLL KLHL2 ENSG00000233514 ENSG00000243831 LINC01520 ARMH4 RHBDL2 H2BC13 NNMT ENSG00000235201
